microRNA set: AAAUUUC
Species: Homo sapiens
Database: miEAA, miRBase Seed family mature

microRNAs (3):
hsa-miR-513a-3p, hsa-miR-3606-3p, hsa-miR-513c-3p
